20158880-ST-d
Homo sapiens, Harmonizome dataset GeneSigDB Published Gene Signatures

Study: PMID:20158880
Link: http://genesigdb.org/genesigdb/signaturedetail.jsp?signatureId=20158880-ST-d
Set type: PubMedID
Association: gene-PubMedID associations by PubMedID of publication reporting gene signature
Measurement: association by data aggregation

Genes (15):
- ERBB2 (erb-b2 receptor tyrosine kinase 2)
- FBXL20 (F-box and leucine rich repeat protein 20)
- GRB7 (growth factor receptor bound protein 7)
- GSDMB (gasdermin B)
- IKZF3 (IKAROS family zinc finger 3)
- MED1 (mediator complex subunit 1)
- MIEN1 (migration and invasion enhancer 1)
- NEUROD2 (neuronal differentiation 2)
- PGAP3 (post-GPI attachment to proteins phospholipase 3)
- PNMT (phenylethanolamine N-methyltransferase)
- PPP1R1B (protein phosphatase 1 regulatory inhibitor subunit 1B)
- RPL19 (ribosomal protein L19)
- STAC2 (SH3 and cysteine rich domain 2)
- TCAP (titin-cap)
- ZPBP2 (zona pellucida binding protein 2)
